Cell type: Melanocyte, Undefined, Melanoma
Species: Homo sapiens
Database: CellMarker 2.0
Cell Ontology: CL:0000148
Papers: Single-cell RNA-sequencing analyses identify heterogeneity of CD8+ T cell subpopulations and novel therapy targets in melanoma. Molecular therapy oncolytics 2021 (PMID 33575475)
Tissue: Undefined
Condition: Melanoma

Marker genes (7):
- PTGDS (prostaglandin D2 synthase): experiment (PMID 33575475)
- DKK3 (dickkopf Wnt signaling pathway inhibitor 3): experiment (PMID 33575475)
- AHNAK2 (AHNAK nucleoprotein 2): experiment (PMID 33575475)
- DCT2: experiment (PMID 33575475)
- BNC2 (basonuclin zinc finger protein 2): experiment (PMID 33575475)
- CRABP1 (cellular retinoic acid binding protein 1): experiment (PMID 33575475)
- FILIP1L (filamin A interacting protein 1 like): experiment (PMID 33575475)
